Organism: Mus musculus
Source: miEAA, miRTarBase mature

microRNAs (1):
mmu-miR-15a-5p

microRNA set: Il18bp
